Organism: Homo sapiens
Source: TransmiR v3, ChIP-seq

Level 1: binding at a predicted promoter (1):
- hsa-mir-4485

Transcription factor: MED31 (mediator complex subunit 31)
